# MAT1A

Organism: Homo sapiens
Source: miEAA, NPInter mature

microRNAs (18):
- hsa-miR-552-3p
- hsa-miR-3188
- hsa-miR-3126-3p
- hsa-miR-670-3p
- hsa-miR-1910-5p
- hsa-miR-423-3p
- hsa-miR-596
- hsa-miR-29b-2-5p
- hsa-miR-874-3p
- hsa-miR-342-3p
- hsa-miR-1303
- hsa-miR-185-3p
- hsa-miR-744-3p
- hsa-miR-29a-3p
- hsa-miR-29c-3p
- hsa-miR-764
- hsa-miR-4290
- hsa-miR-4324
